# HNF4A (part 1 of 2)

Organism: Homo sapiens
Source: Harmonizome dataset ENCODE Transcription Factor Targets
Set type: transcription factor
Association: target gene-transcription factor associations by binding of transcription factor near transcription start site of gene
Measurement: transcription factor DNA-binding by ChIP-seq

hepatocyte nuclear factor 4, alpha. The protein encoded by this gene is a nuclear transcription factor which binds DNA as a homodimer. The encoded protein controls the expression of several genes, including hepatocyte nuclear factor 1 alpha, a transcription factor which regulates the expression of several hepatic genes. This gene may play a role in development of the liver, kidney, and intestines. Mutations in this gene have been associated with monogenic autosomal dominant non-insulin-dependent diabetes mellitus type I. Alternative splicing of this gene results in multiple transcript variants encoding several different isoforms. [provided by RefSeq, Apr 2012] (NCBI Entrez Gene Database, 3172)

Genes (4221):
LAMB2, G6PC1, ATG9A, ATG16L1, SCAF1, COPS4, TMEM170B, GALK1, ZNF3, SHPK, MIR600, NOXA1, LOC100190940, SRSF11, HMBOX1, MTVR2, PRKACA, PHF5A, ENKD1, CHSY3, SORBS3, PPTC7, LARP4, SPTBN1, LOC284294,
PRKCSH, CYP3A43, HS2ST1, HCG11, APOE, FAF1, IGF2BP2, PINK1, N4BP2, TEX2, CSTB, CLUH, FLVCR2, GDF9, TTLL9, RTL10, NCOA3, MRPL40, ZC3H15, LGALS8, UBAC2, LEFTY1, USP1, FKBP10, CIBAR1-DT,
IL1R1, GIN1, DHX35, KLF3, CFAP126, CRLF1, CSF2, HBP1, SAT2, RBKS, EPB41L2, XKR9, ANKRD40CL, TACR2, SFXN5, SIRT2, TSPO2, ALDH8A1, NDC1, OGFR, TRMT61B, AVP, TRIM44, GALC, RIN3,
NSMCE4A, ZBTB40, ECI1, CCL15, FEM1C, CHKA, GNB1L, NUDT3, AHCY, CFL2, SLC25A13, LOC100130691, CDC37L1, CCL25, FAM78B, ZNFX1, KLHL11, SUPT3H, GDPGP1, IL13RA1, PRSS36, UGGT2, SLC25A15, DRAP1, UHRF2,
TIGD2, C1orf220, PLEKHG6, TBC1D31, TXNRD2, AGRN, ADGRA1, PTK6, REV1, VMA12, CYP7A1, ZNF223, FDX1, SAA4, MYG1, JKAMP, PTRH2, GPKOW, ISX, WASHC5, SUN5, ZCCHC14, MIR4453HG, LIME1, SLC45A4,
DDIT3, PANK2, MAP3K1, GFER, PRUNE1, SLC25A5, ABCC6, LOC100289511, SMDT1, CPN1, CXXC4, ADGRD1, ZFP36L2, MADCAM1, DAP, TECPR1, TMCO4, SERPINB1, SLC30A1, HMGN4, MOK, LOC100499194, CCDC40, FAM117B, SAMD14,
GGT7, MIR17, GRIN2D, ZNF862, IFFO2, PDZK1, IRF2, CCDC90B, AKR1C3, ZSCAN2, ZNF827, ASF1B, WWC2-AS2, SH3KBP1, CYTH1, CD68, MIR1-1, CCR10, PCBD2, ZNF343, SLC5A9, MRPL2, GCFC2, CRACR2B, CBY3,
SNHG11, CBLC, TAOK3, RAPGEF6, STYX, PPP1R14B, SLC29A3, DCK, KLHL21, ZNRD2, CIAO3, GMEB1, SULT1E1, AP3B1, ASTE1, CTIF, TAF4, POPDC1, DDAH2, FBXW2, GRHL1, MIR4310, MTIF2, AP1B1, EXD3,
ZNF664-RFLNA, FGF20, KRTAP10-4, WBP4, VPS37D, EXOSC9, DEPDC5, KDM1A, SHARPIN, ASAH1, YARS1, RDH5, AP2A2, ZFPM1, CBLL1, A2M, PHF12, ANTXR2, DTL, HNRNPH1, LINC00475, LOC100507557, KAZALD1, CLASP1, L3HYPDH,
FMC1, FBXO33, DNAJC9, UPK3A, MED9, SUPT4H1, CAPRIN1, GRWD1, MLLT6, SFRP1, PHETA1, C6orf89, RNF149, NEU4, ARL4A, HSD17B4, PXMP2, NTMT1, LEAP2, RNF43, MBLAC1, LDHA, IL17RB, RIPK1, CORO1C,
LPCAT3, ITIH2, CIAO2A, BMP2K, DDA1, FBXL18, MTHFD2L, MYH7, PSMA5, TIMM13, HJV, HNF1B, PPIAL4A, SRSF4, POP7, SNORD101, ABHD14B, EIF2D, EBI3, AGTRAP, RPL41, TLDC2, RNU4ATAC, RPS11, ASXL2,
CNOT9, ZFAS1, DHRS3, STK4, LTV1, TMEM140, LRRC47, APOL1, SPHK1, CPB2, HNF1A, HDAC4, PRODH2, KRTAP5-9, TBCA, UBE4B, ZNF565, DEPP1, GGA1, SUMF1, LENG9, UIMC1, ACAP3, PLGLA, WTAP,
PPP1R27, POLR2H, NR1I2, SCAND1, ABCC11, DNPH1, NMNAT1, GCAT, CSTF1, TOB2, KIAA0232, CHAF1A, RRM2, LOC100507373, DCHS2, ALDH7A1, MTA1, EP300, PLA2G2A, C1GALT1, MIR1281, MIR135B, FRS3, ZEB1-AS1, SLC7A9,
LOC100630918, LYPLA1, FRMD3, BAG2, CARINH, MIR609, ESCO1, SCAP, PRADC1, CBR1, IGFLR1, ETV5, USH1G, INTS14, DNMBP-AS1, GXYLT1, FANCL, RSPRY1, THAP4, AGMO, DDIT4, ZSCAN16, CREB3L3, NQO1, FAH,
SENP3-EIF4A1, SPRED2, LITAF, CDK11B, ZNF362, MANSC1, RSPH14, NRARP, CCDC42, SLC39A5, ZNF696, LSM14B, PHF14, ALAS2, TMEM52, FES, LMBR1L, NDUFB10, SNHG7, RPL36AL, TRIM25, UQCR10, FOXJ3, IL11RA, SACK1D,
ZNF207, DDC, DONSON, UTS2B, VTA1, MCRIP1, STIM1, CHDH, PNPO, WDFY3, LRRFIP2, ACTR3, CYCS, PTPRK, ALLC, TM6SF2, HEY2, VASP, SLC7A5, TGFBR1, LYN, RBM33, CNPPD1, DHCR24, EPS8,
FBXO2, GOLT1A, SOX12, HACD2, SLC25A43, ATP6V0D1, IL22RA1, UNC5B, GPHA2, SMARCD2, OR2F1, FBRSL1, PMS1, VPS26C, SCO2, ARSD, FNTB, IMPA2, ALG11, BRD9, TAF3, VIRMA, CXorf66, MAP4K5, CCT3,
SRP54, SNORA55, SLC35A2, SETBP1, AGPAT1, PARD6A, MIR4429, AMZ1, NRSN2, CDCA2, WASH2P, ANKMY2, RPS6KB2, SDHAF1, TAF1C, CCNC, ACSS2, QTMAN, RABGGTA, GPALPP1, ZNF512B, AGAP3, PELP1, ZSWIM8, LSM4,
SLC25A1, CEP68, MIR3622B, ATP5MJ, TMEM41B, GSDMB, ARSH, IL32, S100PBP, LOC100129518, ARL2BP, IL17F, ISCA2, C11orf52, TBL1X, AFDN-DT, RBBP4, AFDN, PARP2, PALB2, NHERF1, SSBP4, FGFR4, ASL, SNORA80B,
NQO2, SLC23A1, LRP10, PGK1, CEP95, MAGT1, C19orf73, VCPIP1, SLC25A16, PCDH9, MYH14, IL7, KPNA3, PRRG4, SNORD12C, SPIRE2, STK24, TFR2, CTNNB1, OBSL1, TMEM82, ATAD2B, MPC2, MTMR3, CCDC163,
ASB13, ZBTB38, NHP2, RPS12, SPPL2A, MON1A, LCAT, ZC3H12D, SNX7, RGL1, CYP27A1, OGG1, CNN3, EAF1, MISP, RASSF9, SNORD56B, ACTR2, PIAS2, CCDC177, LLGL1, MIR3175, EPHA1, RAB42, NIPAL2,
MCEE, TMT1A, OTUD4, MIF, TAF1D, KLHDC10, GPRC5C, MIR4714, DIP2B, HSD11B2, MIR17HG, H4C5, SNX5, ENOPH1, NCBP3, LUC7L2, BABAM2, METAP1D, SCARNA2, IFT22, BPIFB2, RBFOX2, PUM1, MARCHF9, PIPOX,
CX3CL1, CCDC68, LOC100131655, FHOD1, FANCF, TMEM79, LONRF1, SERPINF1, KLF7, MGAT2, MSRB2, SACK1C, UBFD1, H3-4, NDUFA6, SNRPD1, DAGLA, ELL, RHBDL2, MIR3189, MLXIPL, CCDC142, CDK10, ARHGEF7, POC1A,
QRICH1, MTFP1, RNF19A, PRAP1, LPIN3, PA2G4P4, PTGR2, CA8, RMND1, CTDNEP1, KCTD15, EMX1, DHRS7B, TYMSOS, PAOX, USP18, NUS1, TCAP, CFAP299, IHH, ARRDC5, KEAP1, CXCL17, ISOC1, NOVA1,
RAD54L, KHDRBS1, TATDN2, GSDME, ZNF181, CABLES2, SH3BGRL2, DBNDD1, DDX54, PAICS, ALDH2, TMEM202, RNU5D-1, ARL6IP6, SEPTIN2, SYNGR2, PSPH, MIR4437, DAGLB, MIR3648-1, MMP20, RER1, PTTG2, CAPG, MIR4692,
NFE2L2, KMT5A, MYO5B, MIR4729, GDAP1, TMEM72-AS1, RGS19, SPATS2L, LRIG2, MIR22, CMTM7, MAFK, ARHGAP12, TBC1D23, PHF2, ZNF670-ZNF695, C1orf174, CEP89, NHSL3, LOC100506023, DNAJC9-AS1, TCTN3, C11orf71, RAD51, KLHL27,
PRDX1, PLEKHH3, CIAO2B, FKBP7, SF1, FLJ42351, MAP4K2, TFIP11, SMPDL3A, METTL6, PEX3, SLC20A2, POMP, APOB, LUZP1, GCC2, ESCO2, UBE2K, BLTP2, LOC100652770, ZNF425, TMEM248, GSDMD, NDE1, GDI2,
ADAR, INHBC, ATG4B, PSAT1, POLE, AP1AR, FBXO27, C4orf46, ID2, SNHG5, ANKRD37, ARFGAP2, RUFY1, PHLDA1, GSTA2, DNAAF2, RBM28, ASAH2, SLC19A2, LRRC75B, TANGO6, TXNDC5, ACTR6, RRS1, BET1,
RNF114, KAT6A, EEIG2, TSLIG3B, TM4SF5, LOC284837, MANBAL, PWWP2B, ZNF24, MRPL37, GPX7, PRDX3, CYP20A1, PMS2P4, RAB30, SLC17A3, MRPL1, DIO3OS, BYSL, DSP, PCNA, BNIP5, SLC35D2, SAP30L, ITGB1BP2,
PEX11G, WASHC2C, MIR549A, VWC2L, LOC100128361, CISH, STARD4, DCTN5, RND1, DRG1, CDK11A, EEF2K, AZGP1, NUDT6, HADHB, ATRN, RABGGTB, LMNA, NAA80, MRPL39, RRP7A, ATP6V0E2, MIR18A, ITPA, STX4,
PFKFB1, SRC, KCTD6, MOGAT2, MIR193B, NEK6, SNORD35B, PCGF5, ZNF236, FGF19, ECI2, CRLS1, PPL, PTPN4, UTP3, ERLIN1, RNF24, KDF1, TGFBR2, LOC286059, SLC13A5, BPTF, LIF, KRTAP10-12, MCM3,
XTBD1, BCL2L11, MTFR1, HINT3, LRRC14, ACTB, MIR663A, SMPD2, CIROZ, BAAT, USP8, ETFDH, PTHLH, LRRC61, SLC22A1, CYC1, CFAP65, NCOA5, CLDN19, SS18L2, YWHAQ, ANKRD28, GMPPA, MYRF-AS1, VCP,
CAPN11, HINT2, NOS1AP, PPID, PIN4, IL40, MTMR12, CCDC57, OPRL1, SMAP1, MIXL1, H4C3, PRLR, SNORA24, A1BG, CAT, COL9A2, MRPS24, MIR4707, CYP4F2, ZFAT, ZNF410, ONECUT3, GNS, OAS1,
ENTPD2, OAZ2, AMPD2, TP53I3, MAN2C1, SEMA3F, SLC25A14, SERPINB9, CCNL2, GLO1, FITM2, ITGB1, ABAT, EHHADH, TSNAXIP1, WNK4, SCP2, PPIG, CLIC3, MGME1, MALAT1, VEGFD, CHRNA2, VANGL1, PKIG,
FSTL3, MANEA, PMS2P3, SPTLC2, SEPHS2, PCK1, GCSH, ABHD14A-ACY1, ITGA2, C16orf95, BCAP29, PSMA3, CTDP1, SLX4, MYO1A, NODAL, GPR143, C6orf62, PANK3, ITPKA, FTCDNL1, A1CF, UBE2I, RELA, RGN,
TOMM40, MCHR1, IL17B, TYMS, SLC50A1, PIK3R2, DDX19A, DUSP6, LUC7L3, CDON, NR2F1, MET, TRIP12, RHBG, DRG2, PHRF1, TRIM15, TMEM120A, RPL14, EDEM2, ABHD14A, NF1, EHBP1L1, MIR4655, ODAD3,
PTGDR2, MIR3925, GSTK1, PPP2CB, SNORD17, LSM3, HCG25, CDK18, SNORA17B, AKAP7, C20orf203, CHPF, F10, SNORA31, INSR, MIR4792, SEMA4G, ECM2, IFIH1, JAGN1, TXNIP, ZNF224, ATP7B, ZNF600, GCLC,
ATF6, AMACR, FRAT2, LY75-CD302, RPS3A, SLC6A19, CA14, ANPEP, ARHGEF1, POFUT1, MAZ, SLC51A, SLC47A2, GK, SLC22A3, SESN1, ZSCAN30, TSPYL4, CIB1, AQP7, NRDE2, HAUS4, NPC1, C10orf95, NAB2,
AATF, KREMEN1, ARID1A, RASSF10, EPS8L3, CLYBL, SPATA2L, REX1BD, BCL9L, C8orf33, NLRC4, HNRNPLL, ETHE1, NEDD8-MDP1, TRAPPC12, TFB1M, HDDC2, ELP2, EIPR1, TACO1, SNX14, BUD13, RIPPLY1, ISL2, YIF1A,
TCF12, RPP40, DDB2, DOCK4, EIF4E2, MAPK6, WHAMMP3, IPO13, ASGR1, LONRF3, VAMP5, NPHP4, TLCD2, CD248, TRIM71, GYG2, ARSF, SCAF4, TMEM167B, LINC00261, HMGCL, SGK2, RPL27, CPQ, HDLBP,
TNFRSF10B, MAFG, TCF23, COQ2, SYNGR4, HYAL3, ZNF219, SNORD12B, CHCHD2, AHSA2P, CASS4, NOTCH2NLA, SLC40A1, UPF3B, TMEM143, LOC728743, NME1, NR1H4, DPP8, RPL34, ATF7, SEC23A, LINC00115, MYPOP, PROX1,
MRPL4, CDIP1, EEF2KMT, CRPPA, DOCK7, CDC42EP1, ABCC2, SLC2A4RG, KLHDC7A, LYRM4, ITGAE, ENPP3, MRPL23-AS1, CHRD, SLC38A5, TNRC18, MKRN1, KYAT1, TCIRG1, SH2B1, GNPNAT1, NIPSNAP2, DDX19B, CPEB3, C1orf53,
MIR632, TBC1D2, NOC3L, COQ9, SDSL, NOL7, CLSTN2, GTPBP4, GOLGA5, H1-0, CES1, SLC22A23, AAK1, CREBL2, PON3, GLT8D1, LRFN4, H1-10, LOC100288911, ZNF76, COL18A1-AS1, CEBPA, RAP1B, CDKN2AIP, PAIP1,
MIR30C1, TAS1R1, DIMT1, RBP4, SARDH, TMEM144, HPS4, TAFA2, ABI2, RHPN1-AS1, TTLL4, FAM86FP, SASH1, CHD4, INCA1, SEMA6C, WDR1, ABRAXAS1, NAP1L4, ACTRT3, AOC4P, YAP1, PHLDB3, DNAJC19, RWDD3,
HSPD1, SMYD3, PLCXD1, STXBP6, WDR88, AFF1, RAB32, FAM168A, ELF3, NUBPL, LAD1, AHNAK, RGP1, CNIH2, ZNF12, LASP1, EZH2, TIGD4, QDPR, AXIN2, SRPK1, EZH1, ABCB9, MCUR1, GAL3ST1,
FAAP24, MTUS1, RNF38, IMP3, PLA2G12B, STK38L, MYCBPAP, ADGRG6, RDH14, DIP2C-AS1, ANKHD1, PMVK, AKAP19, RALGPS2, ARL6IP1, CASD1, FAM20A, RAP1GAP, PSMD14, TMSB10, ID1, MRPL44, AP4E1, ZBED4, PAQR8,
MSLN, AFMID, RHPN1, VKORC1, ALKBH7, MIR4461, RASSF3, ZSWIM3, STX18, HSP90AB1, SNX24, SEC16B, CAND1, PRDX6, REPIN1, AKAP1, CDKN1A, PKP4, PRKCZ, SULT2A1, HOXA4, RNASE2, TSACC, GABPB1-IT1, NBR2,
CLEC18C, TMCC2, LSG1, GCM1, TCEAL8, CALM1, SRD5A3, TFDP2, CISD3, PLIN2, FAHD1, MFN2, USP13, FRK, RBIS, CTSZ, ARRB1, RAB11B, KIF20B, SLC20A1, PPIL6, RNU11, SLC2A6, VOPP1, UBR5,
TPD52L2, LOC148413, SPATA2, SH3PXD2A, GADD45A, SPC25, PLEKHA8, LTBR, HELZ, SEPTIN1, SHFL, AAR2, FOXRED2, ZNF445, LYSMD3, RXFP4, SCAMP5, AVPR1B, SERPINF2, SOCS2, KYAT3, HPD, KLF6, STX16, CEP57L1,
DUOXA1, CACTIN, ZHX1, TBC1D8, SLC17A9, SH3BP5L, PGAM1, CD2BP2, SRRM3, YWHAE, TRIR, RBP5, UHRF1, PIM1, INTS4, INTS9, UNC93A, MLX, LOC100130451, RNF213, RNF19B, TUBB4B, MIIP, ESYT2, UNC45A,
DDX60L, PARP4, DICER1-AS1, AGXT, DLX2, PSRC1, FTL, ETNPPL, GOLGA2, MPHOSPH10, USP3, UQCRQ, GGNBP2, ACD, HELQ, LIN7A, ANKAR, CITED2, SPCS3, SSTR3, ARSB, ZFAND2B, LARP1, INO80D, NKAP,
VAMP2, SPRY4, COL13A1, BAP1, LTC4S, ZNF516, SCNN1D, MIR3687-1, ANGEL1, BPIFB1, AJUBA, ANXA4, VPS25, LOC100288842, GOLGA4, SYN3, SLC5A2, ADAMTS6, SLC68A1, IPMK, CNOT8, GPX3, NEK11, MYL12B, NPM2,
SGPL1, FGF21, FERMT2, PRH1, MLLT1, PDIK1L, SLC35G2, VIL1, PPIL2, DMAP1, ENGASE, GOLGA3, TMEM126A, EPHX2, DOK7, GM2A, ZMIZ1, MIR636, WDCP, UGT2B7, DGLUCY, SEPTIN11, AP3M2, PBDC1, TMEM256,
ADRM1, ADD3, MIR3682, CCDC107, ATP8B5P, SLC9A8, ERMARD, MYO18B, UNC5CL, BDH1, PLCB3, LRP4, PPP4R3A, RUSC1-AS1, ATP5F1C, SCN9A, FOSL2, STBD1, CCDC148, LOC339874, ADAMTS9-AS2, PIP4K2B, SUPV3L1, LINC01011, KLHL23,
ZNF358, IL18R1, THPO, SNRPE, PANK1, ARHGEF3, NDUFS6, SMARCD1, FCHO2, PGAP3, GFAP, MYH10, NIPAL1, TAS2R60, COASY, YJU2B, GEMIN7, SLC26A11, CXCR5, EFL1, ARL2, TOP1MT, CHD9, RAD50, MGMT,
WASL, FTH1, MAFF, HDHD3, RUFY2, SERGEF, B3GALT1, ATP1B1, BBC3, MIEN1, STK11IP, IDH1, GALM, SNORD50B, PLEKHA8P1, PLA2G2E, ACAD11, SERPINA7, PDGFB, ARRDC3, UQCC4, LGALS8-AS1, MARCHF2, DGAT1, GRB7,
TMEM135, EEF1E1-BLOC1S5, RRAGA, NSFL1C, DNAJA3, KDSR, PTPN9, PRSS27, BHLHA15, STEAP3, UCMA, F2, NID1, SERPINA10, RPL37, TBX6, PDPK1, ERP44, EEF1AKMT2, ZBTB42, FAM161B, LOC643770, MIR4727, ZHX1-C8orf76, TF,
RPP14, AHSG, SNX29, EAPP, SRRT, NPTN, NUTF2, ARHGAP5, TOMM40L, SMIM11, WASF1, ATP5PB, ZNF710, ABHD17B, TIA1, LINS1, OSBPL3, TRNP1, UBE2F, ACADM, TGIF2, SCAF8, TNFSF15, LOC100286922, SLC35B2,
NKX3-1, PDLIM1, DCLRE1C, TNFSF4, DMXL1, OCIAD2, ECHDC2, OPA1, AADAT, UBA6, HPN, SNX8, PATZ1, OTOP2, CACFD1, CCL16, FCHSD2, LEO1, MAGI2-AS3, PPP6R1, NEK7, ADAT1, MGAT4A, ZKSCAN2, MACF1,
SRRD, TRAPPC10, DDX56, NUDT18, SLC11A2, MATN3, MDK, TCF7L2, MIR4456, PPA2, CENPB, DLG1, BOK, SMIM24, CCDC50, EP400P1, ZDHHC9, SUN2, ADAT2, MTRNR2L1, WDFY3-AS2, GNPTG, MIR3684, LOC145783, HMGA2,
FAAP20, AGFG2, CARHSP1, MAF1, RBM39, TSR3, NUDT7, ZC3H10, GANAB, ATP5MC3, TBC1D9, RASSF4, MAT2A, SNORA17A, TOP2A, CCDC88A, POLR2L, SYBU, SNORD71, MAMSTR, PPFIA3, MAGI1, POM121C, SLC22A31, RBP2,
VPS9D1, LOC100288181, MIR219B, NOL12, TIPARP-AS1, CTSA, SLC38A9, USP32, KIN, ZNF341, PFN2, KLHL18, ZNF808, ELK4, DPYD, ETV4, ZNF69, FMR1, BAIAP2L2, NAT8B, TRAM2, PPM1D, DERA, HEATR5A, DPP9,
TEAD4, RBMS1, BRPF3, GCKR, FUT2, DDI2, RUSC2, MPPE1, ACOX1, ZFTA, TRUB1, IGDCC3, GPX4, INMT-MINDY4, OBI1, GRK5, AVIL, ISG20, TIMM44, ACSL3, CNOT1, LACTB2, MGAT1, ARHGEF25, CD99P1,
WDR11, DYNLL2, PAM16, MICU3, RRBP1, RPL13, NABP1, CIAPIN1, ZNF567, ZNF429, TPT1, PART1, TMEM250, APOC2, NPC2, PRRC1, FAM86C1P, ANGPT2, MESD, CARMN, APOA2, CHMP6, CUL2, HIPK1, AGPS,
MIR3193, CAMK1, RCOR3, PAAF1, CBX7, SNRPA, NUB1, MIR1292, LPIN2, CYB5A, ANKRD26, CES2, KLHL17, AOX1, INVS, ANKZF1, SMAD6, HINT1, MIR4492, BAZ2A, CFAP69, LGALS3BP, CRIM1, FUOM, PLAGL2,
TMEM106B, CHCHD10, MIR3176, AGXT2, ITPR2, CCDC87, NR2F6, AURKB, ABCF2, SUGCT, SMIM12, FOXN4, SLC38A3, HSF4, ARL5B, STMN3, E2F6, SH2D5, LINC00239, BSDC1, CPSF4L, ARG1, LOC652276, FAM177A1, NTN3,
RHOC, CPT2, TMT1B, MAGI2, SPRY1, WEE1, COMT, FIGN, PMM2, AARS2, TBX3, RHOB, ALCAM, TEDC2, NLRP14, SLC35E1, PTPRH, SCRT2, LOC730101, FARS2, SNTA1, SLC17A2, SMIM19, C4BPB, ACSL5,
COX14, MARCHF5, NME1-NME2, CEP43, NUP107, VNN3P, SIVA1, DIAPH1, NINL, PCSK6, RNF208, SBK3, POLDIP3, PRR13, NAA35, EDEM1, TOMM20L, HIPK2, MRPS11, ABCB6, ARHGEF17, SNORA33, GNG5, S100P, EML6,
ORC2, ERI2, KCNK13, MIR1908, PCDHA8, SERPINE1, COQ6, TMIGD1, STK40, EMP2, ZNF22-AS1, SLC17A1, ACY1, PPP1R9B, MIR375, H3C12, LINC00273, GCLM, C18orf54, CCDC12, TLX2, PSME3IP1, SKIDA1, EARS2, VSNL1,
SCRIB, PFDN4, CMTM6, BLCAP, OST4, RANBP10, SPTSSA, FGA, PCK2, PRPF40A, KLF10, SLC6A12, MAB21L4, MIR3944, PJA2, DYNLT4, SH3BP2, SH3GL1, CYB5R5, DGCR8, KLHL5, SORT1, MFSD11, CSNK1A1, TJAP1,
KPNA1, C3orf52, GLB1L2, ZCWPW1, BACE1, ARHGAP1, SLC22A4, INHBE, CSK, TINAG, RNF128, CEBPB, CBX2, C10orf88, LAMTOR5, S1PR3, HTT-AS, SENP1, GP1BB, BCAS1, CDH16, NMRK1, USP10, VPS28, COQ10B,
GSTT1, MAP1LC3B, WDR45, FTCD, SOD1, LINC00313, TPRG1L, AGAP1, PPP1R3E, DENND5A, ZNF770, LOC400927, CRIPT, ARHGAP10, PPP1R15B, SPATA18, PDE8A, AFM, UCKL1, LGALS1, SLC35D1, SURF4, STAT5B, LGR5, F5,
RANBP1, SLC7A6, ABLIM1, USP25, CDC40, MT1F, ECSIT, WDR90, STX16-NPEPL1, COL27A1, MTRF1L, STAG2, SLC46A1, TEAD3, ZKSCAN1, SNAP47, CREBRF, UCK1, IL31, MAPK13, PEX10, SIPA1, ANGPTL8, NEDD4L, VAV2,
LZIC, ADAM10, URGCP-MRPS24, PROC, DDX39B, GANC, H1-10-AS1, MAP4K3, RUNX1-IT1, AUP1, NAPA, CHRAC1, MIDN, ZBTB2, ARID3A, TRIM34, CCS, G3BP2, LOC400548, MTG2, SLC12A4, OLFML1, ERBB2, ALB, PAGR1,
KLHL28, CES1P1, TMEM198, FUT6, RAB43, VPS18, CFAP61, INAVA, ZNF184, PTP4A3, HTR1E, LOXL4, TMTC3, SRP14, NIPSNAP1, KMT5B, MBL2, LIG4, TM9SF2, NAB1, NIBAN2, CERS6, FNDC4, TRPM2, NUCKS1,
ELMOD2, INTS1, SNX33, ZNF554, MIR483, MIMS2, EBP, XPNPEP2, SP5, OSGIN1, HELZ2, IL27, AP1B1P1, DCBLD1, MIR554, MCM7, PPP6R3, NEU1, NUP153, SSH2, CTCF, CLNS1A, LOC440600, SEC31A, B3GNT3,
HAGH, AKT1, TERF2, PLSCR1, RIMOC1, DCAF17, USP7, POLR2C, MYO18A, STIL, ENOX2, PYY, HAX1, SLC25A34, AK3, UBN2, MIR4779, TYMP, CCDC88C, PNN, PTPA, LYZ, LOC90784, LINC01121, AKT2,
ACOX2, ADGRA3, TXLNA, MIR4530, TMEM168, GPCPD1, GFI1B, KLRF2, RPS6, GSK3A, SVIL, VTN, FAM162A, CARF, HSPE1-MOB4, PTEN, SLC41A2, ERI3, LZTS3, KANK4, PRDX2, IGF1R, SHH, CYP4F3, SEMA3B,
PITHD1, KCNMB3, ZNF276, ACOT2, HERPUD1, SLC29A4, ZNF664, SMG7-AS1, MRPS23, WNT9B, PLEKHA7, WDR74, DCDC1, DLG4, TTC16, HES1, SPECC1L, MIR3616, NR1I3, USP48, PEBP1, KIF13B, MED4, TNNC2, SLC22A25,
SMG7, MYH7B, MSMO1, RFESD, MMEL1, ZNF629, NMRAL2P, KRT42P, CASKIN2, PTBP1, TLCD1, RETREG2, TBC1D4, MIR4453, INSIG2, TMEM37, GNPAT, CNIH1, PABPC4, CDC34, CSRNP1, ZFP41, PSME1, KCTD18, FLJ36777,
MIR3131, BCAR1, ZNF638, CRCP, LOC728730, U2SURP, DNAJC14, LRIG3, SWI5, PRELID2, SIRT4, FLJ37201, C9orf85, MIR1538, PGAP1, SLC7A5P2, MIR4690, PRSS3, PDE7A, BCL2L2-PABPN1, FZD5, BNIP3, WDFY2, ZEB1, ZC3H6,
FGL1, TMBIM6, HNRNPA1, CLCN6, ZNF441, PLPPR1, CELSR3, GOLGA2P5, LOC100288846, NRTN, EFNA1, CISD1, CDC14A, CLDN15, PPP1R3C, AHNAK2, P3H4, SRCIN1, LINC00304, GLTPD2, ERF, PTPN23, HMCES, GAB2, HIGD2A,
VWA8, TLN1, MBTPS1, HTR3B, CLPB, PSMB3, PIM3, NFXL1, TIMP4, PPARG, AHCTF1, SLC44A3, RBM25, RNF217-AS1, APOF, LOC148709, EIF1B, AFF4, CEP170B, CP, GALE, HNRNPR, FSAF1, STK39, PLXNB1,
FUBP3, SGSH, SEC24C, SOAT2, ECHDC1, CHAMP1, QPRT, TMEM86B, C8A, CLUL1, PNPLA3, NDEL1, SLC30A4, UBA52, NDUFAB1, TRMT11, CCDC34, ASGR2, DARS1, MIR1224, KCNAB2, CFAP44, MNAT1, NEURL2, KCTD3,
GGA2, ENO2, PGLYRP2, CIBAR1, PHYH, PDS5A, CTSB, ZNF22, SNORD43, RPH3AL, ZNF746, INTS7, SLC39A4, PELO, MIR4715, MIR4258, KDELR2, IGSF23, ZPR1, MACROH2A1, RRM2B, SLC25A28, RAB17, ZNF17, CDS2

Link: http://www.ncbi.nlm.nih.gov/gene/3172
